Gene set: hypospadias
Species: Homo sapiens
Database: Harmonizome dataset HPO Gene-Disease Associations
Description: A physical disorder characterized by an abnormally placed urethral opening on the underside of the penis or on the perineum. (Human Disease Ontology, DOID_10892)
Link: http://compbio.charite.de/hpoweb/showterm?id=HP:0000047
Set type: phenotype
Association: gene-phenotype associations by mapping disease genes to disease phenotypes
Measurement: association by data aggregation

Genes (84):
PCNT TMEM70 H19 LMNA GRIP1 HSD3B2 DKC1 PTDSS1 DNAJC19 EPG5 POLA1 FRAS1 TFAP2A BMP4 NIPBL GATA4 NAA10 MID1 POR FGFR2 NOTCH2 SETBP1 CILK1 ATR HOXA13
ARX ESCO2 TBX22 SOX2 RPL35A BUB1B PEX1 WASHC5 WDR35 SETD5 EVC2 HOXD13 PQBP1 CUL4B SRCAP FGF10 KIF7 EFNB1 DHCR7 UBA1 ATRX FLNA CUL7 EHMT1 FREM2
MAMLD1 FAT4 GLI3 ZEB2 HNF1B SRD5A2 PDE4D PITX2 WNT7A STAR SALL1 RBBP8 FGFR1 DCHS1 HCCS FBXL4 ZMPSTE24 CYP21A2 PTPN11 EVC HYLS1 CHRNG GPC3 AR FGFR3
CREBBP PIEZO2 FIG4 TP63 MED12 CDKN1C B3GLCT ATPAF2 UBR1
